Compound: (-)-JQ1
Species: Homo sapiens
Database: Probes & Drugs

Targets (5):
- BRDT (bromodomain testis associated): biochemical pActivity 6.93
- BRD2 (bromodomain containing 2): biochemical pActivity 7.08
- BRD3 (bromodomain containing 3): biochemical pActivity 7.12
- BRD4 (bromodomain containing 4): biochemical pActivity 7.04; cellular pActivity 7.31
- CREBBP (CREB binding lysine acetyltransferase): biochemical pActivity 5.02
